HDX (highly divergent homeobox)
Homo sapiens, ChEA3 tissue library, cervix

Content: genes co-expressed with the factor in samples of this tissue

Co-expressed genes (300):
CTTNBP2NL, IL36RN, RRN3P2, AC112198.1, LAT, BAALC, GPAA1P2, GASK1B, ROCK1P1, MEF2C, DNAJB13, THSD7A, PIK3R6, MBL1P, CR848007.2, IDS, PABPC1P4, DAAM2, RHEX, NDP, MDP1, RP11-497H16.7, MTURN, ZNF736, ARMH4,
BMS1P3, RNASE4, ADAP2, CC2D2B, DDIT4L, ASRGL1, GDF7, CGNL1, CHMP4A, YTHDF3, AKTIP, RP11-89K11.1, RP11-23J18.1, SSPN, PABPC5, RP11-248C1.3, LINC00674, NPIPA8, C10orf143, RP11-697N18.3, TCAF2P1, LDB2, MUC12, RAI2, TRPV2,
NUP210P3, SPECC1L-ADORA2A, RP11-15H20.8, MAL, PIP4P2, SCN3A, IMPA1P1, RP4-614O4.11, CPEB2, FOXN3, PRKG1, APBA1, CLSTN2, TRIL, AAMDC, ABCB4, CCM2L, ADIPOQ, HOXB2, SYNJ2BP-COX16, ASXL3, RP13-512J5.1, SLC1A7, SAA2, NEFL,
SMIM35, TMEM132B, AMD1P1, PODN, C21orf91, CLVS2, LGR5, ZRANB1, NXF4, ANKRD20A1, RP11-434D12.1, TMEM26, RP11-755J8.1, ARHGEF25, KCNC2, ZFP90, HTR2A, SUGT1, FXYD6, LMOD1, TF, RP11-108M9.5, FAM90A26, IQSEC3, COL6A4P2,
IGSF22, CAPN3, ZCCHC18, SMIM26, PHF24, STON1-GTF2A1L, MISFA, PRICKLE2, GOLGA8VP, BPI, RP11-1305N21.3, RPL23AP49, RP11-274B21.13, GLUD2, RP11-403I13.4, DPT, ZNF423, ARSL, ZCCHC12, RP11-106M3.2, RP11-815J4.6, RP11-848G14.2, RP11-179A10.3, RP1-274L7.4, OR10G2,
RP11-748H22.1, RP11-903H12.5, VN1R34P, AC092835.2, DIRC3, TEX26, CRISP3, NCAM1, CAVIN2, TNNI3K, RP11-143N13.4, AC007237.2, SLC18A2, RP11-266K4.1, SBSN, DES, RP11-848P1.9, RP11-1277A3.2, RIMBP2, DPYS, OR10AB1P, CCDC181, TRBV11-3, RP11-301M17.1, IGHGP,
CILP, GRM5, LINC02881, CHL1, RP13-644M16.4, RP11-294C11.11, RP5-1063M23.3, ADH1A, CD27, MT1M, RP11-132M7.2, TMEM229A, EVX1, ERLEC1P1, RP11-368M16.7, OR51C1, ANO5, FIGNL2, XYLT1, WFIKKN2, IQUB, RP11-74M13.6, RP11-611L7.2, CA3, ANKRD20A5P,
RP11-119D9.4, ATE1OSP, TPBGL, SRP54-AS1, RP6-24A23.6, OR5AH1P, GNG2, FRMPD2, AC087499.9, NTF3, RP11-507K12.1, ADRB3, ACSM1, LILRP2, GLYATL1P2, ACSM5, FER1L6, OR7E101P, TRIM26BP, PPP2R2D, ABCB1, SLC16A12, RP11-294C11.9, PCBP3, ACTG2,
DEFB109D, WEE2, GPAA1P1, BMS1P7, GUCY2C, RP11-182J1.14, ADAMTS19, FMO2, H3-7, PDXDC2P, RP11-522B15.6, PGBD4P3, FAM161B, RP11-294C11.3, THBS4, AC055876.1, RP11-204M4.2, UBE2Q2P16, PTCHD3P1, CDX1, ZNF154, ANG, LCE3A, OR5BA1P, RASA4DP,
SMIM10L2A, ENPP7P10, RP11-211N8.3, RP13-228J13.10, ARSLP1, VENTXP7, HMGN2P15, SEC16B, VN1R40P, AC010547.9, NBDY, RTL1, PLAC9, PFN1P10, ADH1C, ACYP2, CYP4F12, AC108938.5, RP11-119J18.1, LINC02572, CHFR, FAM166AP4, SMIM10L2B, FAM90A1, PSPC1P1,
CSPG4P5, RP11-369J21.13, SCAMP1, RNF185, SPINK7, RP11-885B4.2, OR4N3P, RP11-351O2.2, TSPEAR, RP11-166N6.3, RP11-307N16.6, CCL27, H3P4, RP11-50E11.2, RP11-1036E20.7, PKHD1L1, LAMP5, TDH, BMS1P21, OR7E140P, OR52V1P, CH17-212P11.5, OR2A1, CDR1, CLCA4,
RFLNA, FREM1, RP11-294C11.1, LARP6, ZNF705A, RP11-73B2.6, RPL23AP53, RPL23AP34, ERICH6, FXYD2, RP11-113C12.4, CFAP47, IGFBP7, REP15, DEFB109A, SYT14P1, ZNF729, TP53TG3D, CYP4F25P, RP11-100G15.10, TRBV27, FGF14, FAM25G, RAB44, GASK1A
